# SPI1 (Spi-1 proto-oncogene) (part 1 of 12)

Organism: Homo sapiens
Source: UniBind robust binding sites
Method: ChIP-seq peaks with a well-placed motif match, within 1000 bases of a transcription start site; from most of the collection's experiments

Genes with a site, most supported first (28754):
USF1, WDFY4, STIM1, CYB561A3, P2RY6, AP003717.4, PICALM, ALOX5AP, NDRG2, ZNF668, ZNF646, ENSG00000289567, AFTPH, ENSG00000260101, FAM110A, RASSF2, MTMR14, C4orf33, FBXW7, MIR4453HG, MIR4453, TNFAIP8, ZUP1, ELMO1, TMEM243,
CYRIB, DOCK8, SYK, BTK, ECE1, ENSG00000290117, GNAI3, SLC22A15, APH1A, C1orf54, MCL1, LOC107985203, ENSG00000289935, TOR1AIP1, AL353708.3, PACC1, COX20, BX323046.2, MAP3K8, ENSG00000289874, VPS26A, GBF1, TNNI2, TRIM66, RPL27A,
HPS5, GTF2H1, DGKZ, SLC39A13, CCDC88B, LOC102723878, TIGD3, ENSG00000290026, MIR139, RPS3, SNORD15A, NARS2-AS1, PCF11, CTSC, ALKBH8, NINJ2-AS1, RAD52, GLIPR1, BBS10, RNU7-169P, ARPC3, POMP, ENSG00000289569, ELF1, LAMP1,
PNP, HNRNPC, LRP10, SIPA1L1, AC007686.3, IRF2BPL, SLC25A29, RAD51, RAD51-AS1, HERC1, PPCDC, LINC00921, ENSG00000290183, FBRS, ORAI3, ENSG00000261487, ATP6V0D1, AC099524.1, EIF4A1, ENSG00000264772, RPL23, SNORA21, KIF18B, ENSG00000267334, CUEDC1,
GRB2, CHMP1B, TRAPPC8, AC009831.1, RPL17-C18orf32, RPL17, SNORD58B, ATP8B1-AS1, ADAT3, SCAMP4, GPR108, TRIP10, VAV1, ARHGEF18, ICAM1, PKN1, NIBAN3, HNRNPUL1, RPS11, ENSG00000142539, SIGLEC6, EIPR1, RTN4, ENSG00000242735, VPS54,
ARHGAP25, FBXO41, DGUOK, UGGT1, ENSG00000289982, ORC4, MBD5, GCA, ENSG00000223725, ENSG00000233143, SCRT2, ENSG00000270299, ENSG00000268858, LOC105372738, RCAN1, ENSG00000288711, ABCG1, ASPHD2, ENSG00000290778, AP1B1, PRR14L, DEPDC5, Z82244.1, MYH9, PARVG,
CMC1, ZBTB47, ENSG00000252410, TUSC2, TMEM39A, CD86, MCCC1, TNK2, NFKB1, TMEM154, TMA16, CCT5, ATPSCKMT, OTULIN, OTULIN-DT, HEXB, HNRNPA0, TAF7, ENSG00000288095, NR3C1, HAVCR2, ENSG00000248996, RUFY1, CMAHP, LINC02980,
RNU6-643P, CNPY3, ENSG00000287825, STX7, VNN2, ENSG00000290029, YWHAG, ZNF655, ENSG00000272647, PRKAG2, PDLIM2, FNTA, CPQ, SLC25A32, DCAF13, TRAPPC9, AL158832.1, HNRNPK, RMI1, PHF2, PGAP4, RNF20, AP1S2, HEPH, IKBKG,
WRAP73, PIK3CD, RCC2, ENSG00000290096, ID3, SRSF10, PDIK1L, PHC2, ENSG00000233246, SMAP2, ELOVL1, ENSG00000288772, EFCAB14, CDC14A, MIR7852, CD53, NUDT17, RPRD2, CTSS, MINDY1, DENND4B, UBAP2L, LTAP1, LMNA, MIR5187,
AXDND1, SMG7, LOC107985241, IL10, TRAF3IP3, RAB3GAP2, BROX, AIDA, MAP10, LNCATV, RBM34, ENSG00000289114, ENSG00000289439, TFB2M, CNST, APBB1IP, ACBD5, LOC105376479, HNRNPF, NRBF2, CPEB3, EXOC6, ITPRIP, ABRAXAS2, AC090587.2,
STIM1-AS1, BTBD10, AC021269.3, PSMA1, ENSG00000256206, EIF3M, QSER1, SLC15A3, INCENP, AP002793.1, UBXN1, POLD4, AP003419.2, AIP, ARAP1, ENSG00000254699, BIRC3, BIRC2, ENSG00000288833, JAML, HSPA8, AP000926.2, SPA17, SIAE, NINJ2,
WNT5B, ENSG00000242444, C1RL, C1RL-AS1, CLECL1P, RN7SL38P, IRAG2, ITPR2, TWF1, ANO6, TMT1A, ENSG00000289695, NCKAP1L, OOEPP2, NTS, RPL30P12, RFC5, TPTE2-AS1, HSPH1, BAZ1A-AS1, TRAPPC6B, KLHL28, TOGARAM1, ARF6, MAP4K5,
ATL1, TMX1, FBXO34, FBXO34-AS1, PSEN1, JDP2, ENSG00000259319, CEP128, BMF, BLOC1S6, ENSG00000260170, ATP8B4, PPIB, STOML1, DET1, ENSG00000173867, IDH2, ENSG00000259685, GDPGP1, CIB1, ENSG00000284626, LINS1, ASB7, KREMEN2, HERPUD1,
PMFBP1, PSMD7, PSMD7-DT, KRT13, RAB5C, ENSG00000267261, ENSG00000267658, MBTD1, ENSG00000285947, CD79B, MILR1, ENSG00000265342, GALK1, EXOC7, OXLD1, CCDC137, AP001178.3, RBBP8, MIR4741, SMAD2, AC021594.2, RPS15, AC012615.1, AC092068.1, TIPE1,
MYDGF, ENSG00000279748, AC008764.7, PIK3R2, ENSG00000268173, ENSG00000269145, GMIP, FFAR1, MIR4530, QPCTL, SNRPD2, SLC1A5, AC010745.4, ZNF512, ENSG00000259080, WDR43, NLRC4, LINC03063, LINC02898, ENSG00000228590, ENSG00000273763, ACTR2, PPP3R1, PPP3R1-AS1, AC073046.1,
IGKV5-2, GCC2, PSD4, RALB, IFIH1, DHRS9, NUP35, MFSD6, CASP8, ARPC2, STK11IP, SP100, INPP5D, PASK, PPP1R7, SPTLC3, MGME1, LOC124904965, ENSG00000286117, PPP1R16B, DNTTIP1, WFDC3, DSCR9, DYRK1A, IGLV9-49,
HPS4, EIF4ENIF1, AL096701.4, GGA1, PARVB, TRABD, AL022328.3, MYD88, CCDC13, C3orf86P, ENSG00000280173, PTPN23, PTPN23-DT, USP4, IL17RD, TFG, MYH15, DNAJC13, MBNL1, VPS8, RNF4, TLR6, STAP1, ARHGAP24, MAPK10,
AF213884.3, UBE2D3, TMEM144, GALNT7, GALNT7-DT, MIR4276, SLC1A3-AS1, NUP155, RPL37, PELO-AS1, SMIM15, ENSG00000251279, ENSG00000244061, POC5, MEF2C-AS1, PGGT1B, AC008494.3, ENSG00000290020, Y_RNA, DELE1, FBXO38, ENSG00000247199, CCDC69, FAXDC2, CNOT8,
DOCK2, PHACTR1, CDKN1A, FGD2, UBR2, TBCC, ZNF318, ENSG00000287055, CDC50A, LYRM2, TSTD3P, ATG5, ENSG00000289925, VTA1, NMBR, SFT2D1, LOC100289495, ZFAND2A, ZFAND2A-DT, CCDC126, LSM5, ASL, RABGEF1, AC027644.3, ZNF789,
GNB2, ENSG00000228393, TMEM168, UBN2, NAT1, CHILL1, LYN, VCPIP1, C8orf44-SGK3, CA13, ENSG00000258256, PARAIL, FSBP, OXR1, LOC105375713, SACK1A, PVT1, UHRF2, ATOSB, ENSG00000291061, NMRK1, OSTF1, LOC101927993, FAM120AOS, PRPF4,
CDC26, ZBTB6, SH2D3C, NAIF1, SLC25A25, TPRN, MSL3, ENSG00000289472, KRABD4, RP2, JPX, ENSG00000274430, ENSG00000276784, UPRT, ABCB7, ACSL4, SERTM2, PLOD1, CDC42, CD52, TMEM222, PHACTR4, MTF1, NFYC, ATP6V0B,
ENSG00000285649, KLHL27, TM2D1, TPM3, MNDA, ENSG00000196266, CD84, UFC1, RC3H1, RC3H1-DT, RGL1, ARPC5, NAV1, ENSG00000226330, IL19, FBXO28, DISC1, ENSG00000258082, ENSG00000279631, LOC105376478, ENSG00000289898, ZEB1, ZEB1-AS1, CREM, PALD1,
SAMD8, MYOF, RRP12, AL355490.2, PPRC1, ZDHHC6, VTI1A, ENSG00000289568, IFITM3, AC136475.5, RHOG, TSG101, ENSG00000289499, ENSG00000279266, COMMD9, MADD, LPXN, TMEM258, FEN1, MIR611, STX5, STX5-DT, MARK2, LINC02724, KAT5,
LOC101929174, ENSG00000270202, ENSG00000235910, MPZL3, RPS25, TRAPPC4, ENSG00000283704, ESAM-AS1, MSANTD2, MSANTD2-AS1, DCPS, TIRAP-AS1, ZNF384, ENSG00000289303, M6PR, AC090630.1, PUS7L, IRAK4, ENSG00000273015, PCED1B-AS1, ENSG00000258017, TUBA1B, AAAS, TESPA1, TIMELESS,
ARHGAP9, PPP1R12A, PPP1R12A-AS1, LINC01619, UQCC6, APPL2, OAS3, COX6A1, ENSG00000111780, SRSF9, RILPL2, RNU4-9P, ENSG00000215515, GPR18, TNFSF13B, TRAV26-1, ENSG00000259003, ENSG00000259054, C14orf93, NGDN, EMC9, CIDEB, LTB4R2, GNG2, PSMA3,
ATP6V1D, EIF2S1, TMEM229B, ZFP36L1, AL135818.1, SYNE3-AS1, SYNE3, SLC28A2-AS1, AC051619.11, ENSG00000273674, AP4E1, RSL24D1, RNF111, ENSG00000273721, PML, BCL2A1, IQGAP1, ENSG00000258741, TFAP4, CIITA, RSL1D1, ENSG00000263307, LOC107984888, NSMCE1-DT, C16orf54,
AC009133.3, DCTPP1, MIR762HG, EIF4BP5, CFAP20, ENSG00000260927, ENSG00000260851, VAC14, CMTR2, LOC102723786, ENSG00000279591, MLKL, DYNLRB2, ENSG00000259867, RPL13, ENSG00000200084, ZNF232-AS1, SCIMP, RNASEK-C17orf49, ELP5, CTDNEP1, TMEM107, ENSG00000266824, FLII, ENSG00000263709,
MED1, ERBB2, PGAP3, IKZF3, DHX8, WHSC1L2P, EFTUD2, DNAAF19, CDK5RAP3, TTYH2, MGC16275, RAB37, H3-3B, MFSD11, HGS, ARL16, CYBC1, YES1, ENSG00000267292, ZNF396, ACAA2, SCARNA17, ENSG00000252139, ENSG00000267322, ARHGAP45,
CSNK1G2, ANKRD24, FBXL12, ICAM4, ENSG00000214189, ENSG00000290812, MIR27A, MIR23A, MIR24-2, ASF1B, ADGRL1-AS1, FAM32A, ZNF675, ZNF780B, ENSG00000267348, ODAD1, AP2A1, ZNF175, AC010327.8, RPL28, ENSG00000266907, ASXL2, HADHA, HADHB, MEMO1,
TTC7A, AC017083.1, PCBP1-AS1, DQX1, TMEM182, CERS6, ENSG00000213148, ITGAV, CREB1, CXCR2, GPR35, TRMT6, MCM8, ENSG00000286235, SNX5, STK4, OCSTAMP, RPS21, RPS21-DT, TPD52L2, IFNAR1, ENSG00000289238, ITGB2, TXNRD2, COMT,
PATZ1, ENSG00000213888, CSF2RB, GRAP2, EP300, MIR1281, AL008718.2, LOC124906209, BRK1, VGLL4, UBE2E1, ENSG00000223791, NKIRAS1, AZI2, ZCWPW2, ENSG00000283563, LOC105377043, ZDHHC3, GMPPB, ITIH1, MITF, PCNP, GSK3B, GSK3B-DT, AC018450.1,
PLSCR1, MBNL1-AS1, KPNA4, KRT8P12, SKIL, HTT, ENSG00000251638, AREG, NAAA, HELQ, MRPS18C, ENSG00000291201, TRIM2, ENSG00000288637, AGA, IL7R, AC008875.1, HMGCS1, ENSG00000249352, SLC30A5, ENSG00000288883, SCAMP1, SCAMP1-AS1, TENT2, SRFBP1,
RAPGEF6, CDKL3, CSNK1A1, UBLCP1, ENSG00000288764, C1QTNF2, ENSG00000254186, CCNG1, ENSG00000253269, DOK3, LINC01962, ENSG00000250222, ENSG00000230438, H2BC6, ENSG00000283064, ABT1, ENSG00000290009, PRIM2, ENSG00000284999, ENSG00000228624, LOC124901407, ENSG00000286646, PLAGL1, IPCEF1, SNX8,
PHF14, ENSG00000289053, SNX10, MATCAP2, ENSG00000188185, PURB, AC004854.2, UPP1, VOPP1, SRRT, ATXN7L1, CBLL1, CBLL1-AS1, IRF5, MTPN, LOC124901789, BNIP3L, SDAD1P1, LINC00968, RDH10, RPL7, PABPC1, RRM2B, ENSG00000246263, NDUFB9,
TATDN1, LOC124902027, ENSG00000254197, RN7SL592P, PUM3, ENSG00000289552, CREB3, MIR6853, AL133410.2, TOMM5, ENSG00000256966, LINC01504, ENSG00000213711, SPTLC1, NOL8, CENPP, ZNF484, RGS3, ARPC5L, GAPVD1, TOR2A, PHEX, MIR532, MIR188, LOC107985688,
RPL36A, RPL36A-HNRNPH2, TSC22D3, DOCK11, CD99L2, RERE, SLC2A5, ENSG00000253086, MFN2, AL096840.2, PADI2, ENSG00000285752, GALE, UBXN11, STX12, AL020997.2, GNL2, MED8, SZT2, ENSG00000230585, MYBPHL, AMPD2, AL450468.1, ENSG00000227179, HIPK1,
TXNIP, HJV, KCNN3, ADAM15, ARHGEF2, PIGM, PEA15, GORAB-AS1, GORAB, ABL2, NCF2, IKBKE, ENSG00000288738, MIA3, TMEM63A, ITPKB-IT1, SPRTN, EXOC8, MAP3K21, SLC35F3, COA6, COA6-AS1, LINC02971, LGALS8, LGALS8-AS1,
KMO, ZBTB18, PITRM1, RNU6-163P, ENSG00000230322, MLLT10, COMMD3, COMMD3-BMI1, LINC02644, ZSWIM8, RNU1-19P, SLC25A28, LDB1, ACSL5, SEC23IP, LSP1, SMPD1, LOC124902629, ENSG00000289919, ELF5, NR1H3, ACP2, FNBP4, SLC43A1, ZDHHC5,
FERMT3, SF1, ENSG00000269038, RBM14, RBM14-RBM4, PC, UCP2, RN7SKP297, RNF169, CCDC83, ENSG00000279742, CEP126, ANGPTL5, ENSG00000270868, PAFAH1B2, ENSG00000254678, OR8A2P, NRGN, AP002856.3, SLC6A12, ENSG00000272921, RPS20P28, TFCP2, GALNT6, SLC4A8,
ACVRL1, ZNF385A, RPL41, STAT6, MIRLET7IHG, PLXNC1, AC073655.3, TDG, ENSG00000288744, AC078874.1, PRDM4-AS1, SART3, SELPLG, FBXO21, CIT, MLXIP, PUS1, ENSG00000255992, ENSG00000225579, AL139035.2, RPL36AL, MGAT2, ENSG00000214900, ENSG00000289531, LINC02274,
TDP1, SPPL2A, LINC00926, USP3, ADPGK-AS1, ADPGK, ISL2, SEC11A, NGRN, ENSG00000275674, ENSG00000175604, GDE1, ZKSCAN2, ZKSCAN2-DT, IL4R, APOBR, MAZ, PAGR1, ENSG00000281348, ALDOA, AC093512.1, TBX6, YPEL3, YPEL3-DT, ENSG00000289930,
SIAH1, Metazoa_SRP, CFAP263, CMTM3, E2F4, CTCF, LOC100505942, ATP2A3, ZNF232, GABARAP, ENSG00000279641, CD68, PIK3R5, PIK3R5-DT, DRC3, TOM1L2, SMCR8, TOP3A, SUPT6H, SDF2, AC127024.2, ODAD4, ITGA2B, ENSG00000263798, HEATR6,
ENSG00000289922, SLC38A10, B4GALT6, BCL2, ENSG00000279753, DAZAP1, MIR7850, NCLN, SIRT6, MIR4747, LRRC8E, RNA5SP463, MYO1F, IER2, ZNF569, ZNF570, AC008395.1, RASGRP4, ZNF780A, AC005614.1, ENSG00000269749, PLD3, RAB4B, ENSG00000171570, ENSG00000213904,
AP2S1, AC008735.4, ENSG00000224220, LINC00486, CYP1B1-AS1, PPP4R3B, XPO1, PLEK, ENSG00000203395, APLF, FBXO48, SLC67A2, LIMS1, ZC3H8, TTL, AC092652.2, UPP2, SLC25A12, NFE2L2, CFLAR, KLF7, MIR7845, CCNYL1, SMARCAL1, ENSG00000235042,
MIR153-1, SP110, CAB39, SIRPB2, SIRPB1, PANK2, ENSG00000229539, NOL4L, DHX35, ENSG00000261431, AL023803.3, STK4-DT, ENSG00000231265, PTK6, SAMSN1, ATP5PF, GABPA, LTN1, ENSG00000237138, LINC01426, ITGB2-AS1, IGLV8-61, IGLV3-19, AL031590.1, ADSL,
ENSG00000284431, NAGA, Z99716.2, LOC101927344, SIRAL2, GLB1, TMPPE, CAMP, DCAF1, ENSG00000280422, C3orf38, PROS1, TBC1D23, AC129803.1, RDUR, CIP2A, DZIP3, ARHGAP31, ZNF148, ENSG00000289324, ATP2C1, ENSG00000243368, LOC107986163, ENSG00000238077, MIR4797,
KLF17P2, IGFBP7, AC111197.1, CCNI, ENSG00000289496, MRPL1, RNU6-112P, METAP1, ENSG00000224207, SEC24B, SEC24B-AS1, LINC03140, CLCN3, MARK2P4, MIR3945HG, MARCHF6, NLN, SGTB, LINC02122, DCP2, ENSG00000250602, PAIP2, ANKHD1, ANKHD1-DT, ANKHD1-EIF4EBP3,
SRA1, IK, NDUFA2, MIR3655, RBM22, ENSG00000249738, IL12B, MGAT1, ENSG00000183674, ENSG00000229401, GCNT2P1, LINC01012, ZFAND3-DT, ZFAND3, PRICKLE4, SLC35B2, HDAC2, HDDC2, ECHDC1, ETV1, ENSG00000196295, GARS1, KBTBD2, INHBA, COA1,
MTERF1, LOC112267986, DYNC1I1, OR2AE1, TRAPPC14, PLOD3, SH2B2, AHCYL2, XPO7, ELP3, NIPAL2, MED30, ENSG00000225885, LOC105375743, MIR1207, LY6K, EXOSC4, AC109322.1, ENSG00000290230, RPS6, BICD2, ANP32B, SHOC1, PHF19, RPL35,
ENSG00000204055, GBGT1, ENSG00000285245, PMPCA, ENTR1, ENSG00000288817, RNU5F-7P, CFP, MIR223, CUL4B, OR5BH1P, ARHGAP4, GNB1, RPL22, EIF4G3, GMEB1, ENSG00000272145, EBNA1BP2, CFAP57, MIR6733, MKNK1, CMPK1, AL353771.1, CDC7, TRIM33,
MIR548AC, TMOD4, RFX5, RFX5-AS1, IL6R-AS1, RXFP4, ARHGEF2-AS2, MIR9-1HG, MIR9-1, AL365181.3, FCRL5, VDAC1P9, GPA33, RABGAP1L, MR1, SMG7-AS1, ENSG00000289099, GLRX2, ENSG00000288925, MIR205HG, PROX1-AS1, PROX1, H3-3A, PSEN2, IBA57,
ZNF496-DT, ENSG00000289728, GDI2, AL596094.1, UPF2, SKIDA1, ENKUR, THNSL1, ZNF485, CAP1P2, PIK3AP1, FRAT2, ENSG00000225850, AC010789.2, FBXW4, TAF5, GSTO2, MIR4482, DUSP5, LOC103344931, ZNF195, FANCF, CD59, AL133330.1, TRIM44,
MIR3160-1, MIR3160-2, MS4A14, MAP3K11, TMEM123, TMEM123-DT, ATM, ENSG00000214264, SORL1, CCDC15, CCDC15-DT, PEX5, GPR19, STK38L, ENSG00000289965, OS9, LLPH, LLPH-DT, CPM, ENSG00000245904, BTG1, CRADD, ENSG00000257254, POLR3B, BRAP,
ACAD10, PTPN11, SDS, FBXW8, KDM2B, CCDC62, FOXO1, LCP1, RB1, FTLP8, GMPR2, NEDD8, NEDD8-MDP1, ZFYVE26, COX16, AC016526.2, CRIP1, ENSG00000257341, CAPN3, ARPP19, ENSG00000261072, AC018904.2, VPS13C, ENSG00000259251, RAB8B,
ENSG00000286696, TLNRD1, RAMAC, PRC1-AS1, ALDH1A3-AS1, MGRN1, AC009133.4, VKORC1, SLC12A4, LDHD, CYBA, P2RX5, P2RX5-TAX1BP3, ARRB2, PHF23, LINC02090, AKAP10, SPECC1, UNC119, PROCA1, ENSG00000264031, CPD, STAT5A, RPL27, TBKBP1,
SUPT4H1, SOCS3, SOCS3-DT, AC132938.2, EMILIN2, ENSG00000289061, NDUFV2, ENSG00000265257, ENSG00000288939, LINC01254, MAPRE2, CIRBP, ENSG00000196605, ENSG00000267174, AC018761.3, ADGRE3, ZNF333, EPHX3, ENSG00000273654, CATSPERG, TMEM91, TOMM40, ENSG00000267282, PPP2R1A, ZNF460,
ZNF460-AS1, ENSG00000236008, MIR3681HG, TTC32, ENSG00000271991, MPV17, HAAO, ENSG00000288886, ENSG00000290071, REL, REL-DT, C1D, AC007881.2, CCT7, ENSG00000235734, TBC1D8-AS1, CCNT2, ENSG00000224043, DARS1-AS1, TEX41, ACVR1, CWC22, ITGA4, SUMO1, ENSG00000227946,
TUBA4A, SP140, GPR55, AC012507.3, ENSG00000260861, ITPA, ENSG00000289494, AL121890.3, CD93, C20orf203, TGIF2, DLGAP4-AS1, TGIF2-RAB5IF, SYS1, ADNP, GNAS, AP001596.1, IFNAR2, ADA2, KLHL22, ENSG00000237428, RSPH14, RNU6-1128P, ENSG00000235513, RRP7A,
MIR3667HG, EGOT, TADA3, ARPC4, ARPC4-TTLL3, ANKRD28, AC091493.1, GORASP1, TTC21A, ENSG00000289169, NME6, ENSG00000289043, AC138057.1, ATXN7, NXPE3, RPN1, LINC02014, DBR1, RNF13, DHX36, PLCH1, PIK3CA-DT, LAMP3, AP2M1, MAGEF1,
DGKG, NSD2, HTT-AS, ACOX3, SLC2A9-AS1, CPEB2-DT, CPEB2, AC104656.1, LINC01258, MIR4802, SLC30A9, SRD5A3-AS1, TMEM165, SRP72, ENSG00000289393, LOC643014, PPEF2, MANBA, ENSG00000145391, RN7SL254P, RPS3A, LOC102724700, CBR4, ENSG00000251445, RETREG1-AS1,
OXCT1, GAPT, ENSG00000249372, AC104123.1, CAST, TRIM36, MEIKIN, STING1, ENSG00000250346, LCP2, HNRNPH1, PRP4K, AL138831.1, RANBP9, NUP153, ENSG00000272269, CCND3, ENSG00000231881, ENSG00000234426, DSE, AGPAT4, NUDCD3, HIP1, DMTF1, DMTF1-AS1,
ENSG00000280440, PCOLCE-AS1, TFEC, CPED1, CYREN, AC083862.3, LOC124900246, GIMAP6, ASAH1, TNFRSF10B-AS1, YTHDF3, ENSG00000270673, LOC105375878, E2F5, SPAG1, YWHAZ, ENSG00000250727, SMARCA2, LINC02851, PIP5K1B, MIRLET7A1HG, TRMO, AL499604.1, AL162727.1, AL138895.1,
STXBP1, TMEM250, MAGEH1, MIR4536-2, MIR4536-1, HCFC1, TMEM187, DNASE1L1, ATP6AP1-DT, ENSG00000274481, GNB1-DT, KCNAB2, ENSG00000232912, UBR4, DDOST, MTFR1L, AL020996.1, SF3A3, LINC02811, CAP1, CCDC30, STIL, ENSG00000230138, CLCA4-AS1, DNTTIP2,
ENSG00000226443, SF3B4, ADAMTSL4, MIR4257, PSMB4, S100A11, KPRP, ENSG00000290105, SLAMF6, ENSG00000289573, EDEM3, ENSG00000228687, RNPEP, SNRPE, ENSG00000283952, ENSG00000237980, ENSG00000289962, CCSAP, GNPAT, FSAF1, GPR137B, ENSG00000291045, TMEM273, ZMIZ1-AS1, CASP7,
MKI67, ENSG00000289526, SELENOH, ENSG00000254732, FADS2, TRPT1, NUDT22, PRDX5, TRMT112, EHD1, MRPL49, FAU, RELA, PPFIA1, ENSG00000289074, IL18BP, ENSG00000255507, UVRAG, PRCP, MTMR2, SLC35F2, RAB39A, ENSG00000254854, AC018653.1, ENSG00000276058,
ZNF641, AC090115.1, TMBIM6, LIMA1, TAMALIN, CSAD, ZNF740, ITGB7, SCAT2, MYL6, ZFC3H1, THAP2, LINC02391, C12orf75, CORO1C, OAS1, BICDL1, AL390071.1, DGKH, INTS6-AS1, TRAJ24, TRAJ23, SLC7A7, AP1G2, PCK2,
ENSG00000289918, DICER1, LOC105370777, ENSG00000251161, MAPDA, LCMT2, ZWILCH, RPL4, PSMA4, TMED3, ENSG00000259375, SEMA4B, LOC105370969, NAA60, ARL6IP1, ENSG00000260342, SYT17, ARMC5, AC026471.1, SHCBP1, SLC38A7, BEAN1-AS1, NFATC3, RNA5SP429, WWP2,
AC009054.2, ENSG00000197943, KIAA0513, SPAG7, NLRP1, SCO1, ADPRM, AC138207.9, ENSG00000290858, AC100793.4, NME2, SEPTIN4, RNU1-108P, LIMD2, SLC39A11, AC139149.1, IMPA2, ENSG00000265888, AC011815.2, ELP2, SLC39A6, ENSG00000288917, CFAP53, ZNF407, ZNF407-AS1,
AC015819.2, BSG, ENSG00000267751, ZNF561, ZNF561-AS1, LRRC25, ENSG00000289845, ENSG00000280194, RINL, MIR6719, ERFL, IRF2BP1, IGFL3, PPP5D1P, AC011466.1, EMP3, PIH1D1, IL4I1, ENSG00000268889, ENSG00000268267, SIGLEC5, AC010327.5, AC010327.7, U2AF2, ENSG00000236790,
AC092617.1, KCNS3, CENPO, PTRHD1, PPP4R3B-DT, SPRED2, WDR54, ENSG00000159239, C2orf81, TMEM37, ZEB2, ZEB2-AS1, ENSG00000275372, GPD2, LY75, LY75-CD302, LOC105373780, AC005540.1, XRN2, AL117332.1, RALY-AS1, ENSG00000230155, LINC01270, ADNP-AS1, OPRL1,
RGS19, SYNJ1, PAXBP1-AS1, NDUFV3, IGLVI-70, IGLV6-57, ENSG00000254240, PICK1, EMC3, ENSG00000291224, GNAI2, TLR9, SELENOK, ENSG00000289063, CGGBP1, BOC, LOC124906340, LINC00881, HTR3E, FAM131A, LINC00885, UBXN7, CNOT6L, BANK1, GSTCD,
INTS12, SPRY1, DAP, DAP-DT, SLC38A9, IQGAP2, RPS18P7, AC008799.2, ENSG00000234758, LINC02863, IRF1, UBE2D2, ENSG00000289478, TNIP1, ENSG00000289970, FBXW11, ENSG00000288799, GCNT2, LOC100130357, JARID2, JARID2-AS1, BTN2A1, AL358933.1, ZSCAN16-AS1, PI16,
MAP7, STXBP5-AS1, AL031056.2, LRP11-AS1, AL627422.2, GPR31, PSMB1, TBP, AC004160.1, ENSG00000290087, GPR141, ENSG00000290149, STARD3NL, CHCHD2, ENSG00000289015, PTPN12, HGF, ENSG00000231170, MEPCE, ZNHIT1, CAPZA2, AC084864.1, CCAR2, BRF2, IDO1,
AC007991.2, CHCHD7, MIR1208, UBE2R2, PAX5, TLE4, ENSG00000233081, TLR4, ENSG00000285082, AL360268.1, TTF1, BRD3, UBAC1, ENSG00000277876, DDX3X, ZNF182, SPACA5, WAS, APEX2, AL034397.2, SH3BGRL, HMGN5, MORF4L2, ENSG00000231154, ENSG00000237025,
ZFP92, AL357140.4, RPS6KA1, MYCBP, ENSG00000273637, HSD52, ZRANB2, ZRANB2-DT, RNU6-1318P, EPS8L3, S100A10, RAB13, FCRLA, ENSG00000225719, ENSG00000234142, ZBTB37, GAS5, DENND1B, MYBPH, LINC02608, IBA57-DT, TAF5L, B3GALNT2, FAM107B, SIRT1,
IFIT2, GSTO1, SHOC2, BBIP1, HBG2, HBE1, TAF10, OR2AG2, SYT9-AS1, SPTY2D1, LMO2, AP002358.1, MS4A4A, LGALS12, TIMM8B, SDHD, ENSG00000255292, MIR4493, ITFG2-AS1, ITFG2, ENSG00000258325, ENSG00000288814, COPS7A, CLEC6A, OLR1,
IPO8, AC012673.1, TNS2, TNS2-AS1, KICS2, ENSG00000243024, WSCD2, ANKRD13A, ENSG00000280426, RNU4-2, RNF10, LOC128071547, USP12, ENSG00000230641, GTF2F2, ENSG00000251015, UBAC2, UBAC2-AS1, TPP2, ENSG00000259162, ENSG00000291038, RNASE6, RPGRIP1, CHD8, NRL,
CTSG, ENSG00000285774, ENSG00000283627, KCNK13, MEIS2, GCHFR, ZNF106, SNAP23, MAP2K1, ENSG00000259286, HEXA, ENSG00000260729, HEXA-AS1, MIR1179, MIR7-2, MIR3529, FES, ENSG00000287321, RNU6-181P, LRRK1, ZNF598, MIR1273H, TAOK2, ITGAM, ARL2BP,
CNOT1, ATP6V0D1-DT, RNU6-1262P, ZNF821, AC092723.5, ENSG00000215067, RNASEK, RPL26, ENSG00000263809, ENSG00000288750, TRIM16L, PIPOX, AC005562.1, ENSG00000248121, ENSG00000290395, NF1, TUBG1, RETREG3, SKA2, SMG8, STRADA, SLC16A6, ARSG, PRKAR1A, FAM20A,
AC127496.3, ENSG00000279066, SEH1L, AC090506.1, ZNF397, SERPINB12, AC004637.1, MCOLN1, FCER2, DNM2, MIR638, CYP4F3, GTPBP3, COLGALT1, FCHO1, GATAD2A, HAMP, ZNF850, ZNF850-DT, EGLN2, PHLDB3, RNU6-611P, VASP, IGFL4, AC008622.2,
ZC3H4, C5AR2, CD37, ZNF473, PPP6R1, UBE2S, FIZ1, ZNF580, MTHFD2, ENSG00000233872, ENSG00000290085, RNF181, ENSG00000288858, SLC35F5, MAP3K2, PTPN18, TTC21B, ZNF804A, NEMP2, NEMP2-DT, RPL37A, RPL37A-DT, ENSG00000290097, PCED1A, VPS16,
PLCB1-IT1, STAU1, RNU6-919P, CTSZ, MIR6813, LINC00158, MIR155HG, IFNGR2, CBR3-AS1, MORC3, AP000692.2, MIR6815, LOC124905170, SETD5, ENSG00000180385, SEC22C, IP6K1, PRKCD, SCAANT1, RMP64, NEPRO-AS1, GRAMD1C, AC093010.2, ADPRH, ENSG00000272967,
AC108673.2, RTP4, GP5, RNF168, RBPJ, SMIM14, SMIM14-DT, ENSG00000285454, SLC4A4, ADAMTS3, PRDM8, PPP3CA, SLC39A8, RN7SL89P, RPL34, RPL34-DT, ZGRF1, AC019193.2, ICE1-DT, LOC124900196, C5orf34, AC114956.1, BTF3, ENSG00000272525, ARSB,
ENSG00000245526, ENSG00000251553, TICAM2, ENSG00000249249, GRAMD2B, CLTB, RGS14, ENSG00000232654, BTN2A3P, ENSG00000245261, EFHC1, DST, SYNCRIP, MANEA, MANEA-DT, PRDM1, RNU6-653P, MROCKI, RNU2-8P, MIR3145, RAB32, ULBP1, MRPL18, ADAP1, ENSG00000243766,
ENSG00000276609, ENSG00000277469, ENSG00000278708, MIR6838, AC020743.3, ABHD11, PON2, CCZ1P1, ENSG00000284707, TMEM130, ZCWPW1, DNAJB9, THAP5, FSCN3, ZNF398, GIMAP4, CTSB, ENSG00000251203, TACC1, ZFAT, LINC01591, C8orf33, LINC01506, NANS, MSANTD3,
GSN, RN7SL187P, NIBAN2, ST6GALNAC4, GPR82, CHST7, ENSG00000235636, INTS6L, INTS6L-AS1, CDK11B, FO704657.1, CDK11A, ENSG00000227775, TPRG1L, AL513320.1, SH3BGRL3, DHDDS, LOC105376892, KPNA6, AC093151.8, ELAVL4, FGGY, LRRIQ3, FPGT, FPGT-TNNI3K,
OLFM3, SLC25A24, AL359258.2, ENSG00000280186, EEIG2, PHTF1, RNVU1-2, MIR6077, POGZ, S100A5, CHTOP, ENSG00000271853, AL162258.2, SHC1, CKS1B, ENSG00000289121, MPZ, FCGR2A, PRDX6-AS1, LPGAT1-AS1, WDR37, MIR3155A, MIR3155B, CDC123, NUDT5,
DCLRE1C, STAM, STAM-DT, ZNF37A, ENSG00000283930, HK1, SYNPO2L, ENSG00000232342, EIF3A, ENSG00000289126, AL731577.2, ENSG00000289280, BMAL1, LINC02682, PAX6, TCP11L1, CLP1, MS4A6A, MS4A4E, DAGLA, CDCA5, ZFPL1, BANF1, EIF1AD, LOC124900311,
ALG9, DPAGT1, OR8B6P, SLC2A14, LINC02366, ARHGDIB, ENSG00000271418, OR5BT1P, BIN2, PFDN5, ENSG00000288663, AC025162.2, RAB5B, IKZF4, SRGAP1, LYZ, IKBIP, PPP1CC, DDX55, ENSG00000289878, ENSG00000227248, RAB20, AL355075.3, TRAJ11, SLC39A9,
ERH, PTGR2, ENSG00000258826, WARS1, TNFAIP2, AVEN, ZNF770, OIP5, NUSAP1, CSNK1G1, DPP8, DENND4A, PIAS1, THAP10, LRRC49, BBS4, HIGD2B, ENSG00000277782, FTLP20, PIGQ, NHLRC4, WDR90, ENSG00000228201, MRPS34, ENSG00000279520,
ENSG00000285952, TXNDC11, AC010654.1, PALB2, DCTN5, NSMCE1, CLN3, CHD9, DPEP2, ENSG00000289618, VPS4A, TAT-AS1, AC009127.1, AC092275.1, ENSG00000268804, SNAI3-AS1, CRK, CXCL16, BACC1, SLC13A2, NT5C3B, ENSG00000249176, MIR142, CYB561, DNAI2,
MAFG, THOC1, ENSG00000263884, MPPE1, AP001269.4, MBD2, ENSG00000266256, CIRBP-AS1, STXBP2, S1PR5, ZNF653, ENSG00000267477, HSH2D, CHERP, PEPD, FXYD5, ZNF225-AS1, ZNF225, CA11, AKT1S1, NAPSB, ZNF543, TRAPPC12, ROCK2, ENSG00000227028,
NFU1, STAMBP, ARID5A, TBC1D8, HNMT, LINC01305, GLS, FTCDNL1, BZW1, BZW1-AS1, ABI2, CPXM1, AL136090.1, DLGAP4, ZNF831, C21orf91, ENSG00000289939, UMODL1, TBX1, ENSG00000231392, TPST2, APOBEC3B, ENSG00000223797, TRAK1, VIPR1,
DNAH12, SHQ1, ENSG00000244653, GCSAM, TBILA, ENSG00000197099, UBXN7-AS1, RHOH, LOC105374428, TMPRSS11D, LOC101928893, ENSG00000250740, ENSG00000201533, RNF150, OTUD4, MED10, ENSG00000287031, ZNF622, ENSG00000289112, FYB1, PRKAA1, ENSG00000288911, ENSG00000248727, AC008940.1, AC093523.1,
ENC1, IQGAP2-AS1, S100Z, HMGN1P13, ENSG00000251099, ENSG00000253422, RNF145, ENSG00000288737, ATP6V0E1, LINC02525, RREB1, ENSG00000217078, E2F3, SLC29A1, ENSG00000231441, BCKDHB, IBTK, ENSG00000271793, ANKRD6, ENSG00000272476, SEC63, FIG4, AK9, LOC102723690, CITED2,
ENSG00000234695, SLC25A13, IMMP2L, LOC107986837, OR9A4, GIMAP5, NPM2, EIF4EBP1, ENSG00000290028, TOX-DT, TOX, IL7, ENSG00000285744, LOC105375924, VIRMA, VIRMA-DT, NUDCD1, ENY2, EBAG9, EBAG9UORF, ZNF16, FGD3, TRAF1, CXCR3, RHOXF1-AS1,
RAP2C, RAP2C-AS1, GAB3, PNRC2, MTMR9LP, FAM167B, LOC130932201, SCP2, MRPL37, CYB5R5, AL513493.1, LINC01361, CTBS, ENSG00000284882, BCAR3, RWDD3, RWDD3-DT, AL160006.1, AP4B1, DCLRE1B, NGF-AS1, AL049825.1, PRUNE1, SLAMF7, KLHDC9,
POGK, LAMC1, ADORA1, ENSG00000236035, RBBP5, NEK2, NEK2-DT, ANGEL2, SMYD2, ENSG00000289882, LOC105376419, ENSG00000236960, ABI1, ENSG00000288893, MARVELD1, LINC01514, OGA, KCNIP2-AS1, TRUB1, SHTN1, AC023283.1, RGS10, MIR3941, ENSG00000289039, ENSG00000289633,
AMPD3, ENSG00000254749, CFL1, UNC93B1, ENSG00000255326, VPS11, LOC124902769, ST14, ZBTB44, LINC02387, AMIGO2, HDAC7, NCKAP5L, BCDIN3D-AS1, ENSG00000257390, RNU6-879P, TMEM119, RNU4-1, AC069234.2, DNAH10, ANKLE2, ENSG00000176124, RPS4XP16, GAS6, GAS6-DT,
CCNB1IP1, HOMEZ, TM9SF1, ENSG00000288820, LOC105370460, ENSG00000271484, WDR25, PCLAF, ENSG00000259316, CCDC33, SEMA7A, SNHG21, AC105339.6, ZNF710, TTC23, LRRC28, ENSG00000289271, MPG, ENSG00000261416, KAT8, HDIP1, RNU6-269P, CHTF8, DERPC, RN7SKP190,
ANKRD11, AC005291.2, VTN, ENSG00000227543, KRT35, PSMC3IP, AC067852.5, RAMP2, RAMP2-AS1, TTLL6, ABI3, GNGT2, MSI2, SRSF1, ENSG00000266086, ENSG00000279069, USP32, DDX5, MAP2K6, CD300A, CD300LF, WBP2, SCAT1, RALBP1, VPS4B,
TMX3, ARID3A, EBI3, FUT6, OLFM2, USE1, AC008738.1, LSR, AKT2, BCL3, CD33, ZNF446, AC012313.7, UBXN2A, SLC30A6, SLC30A6-DT, CRIPT, PIGF, TGFA, CAPG, KCNIP3, DUSP2, LMAN2L, SEPTIN10, SOWAHC,
PAX8-AS1, LINC01931, SESTD1, AC006460.1, ORC2, ENSG00000183308, RPL9P14, XRCC5, CTDSP1, CBFA2T2, YWHAB, AL008725.1, ENSG00000235525, SLC35H1, RBM38, ENSG00000218018, HEMK2, ENSG00000235888, IGLV4-69, ENSG00000227710, PISD, APOBEC3D, SYNGR1, RFTN1, RBMS3,
RBMS3-AS3, ARPP21, LRRFIP2, ENSG00000290046, ENSG00000270367, RASSF1, PPP2R5CP, TMEM45A, SENP7, RAB7A, RAB43, LOC101928105, RSRC1, PIK3CA, AC107294.1, AC107294.3, LPP, LINC02013, ZNF721, SH3BP2, PI4K2B, TMEM156, HOPX, MOB1B, MOB1B-AS1,
PPBPP1, RNU6-431P, LINC01091, ENSG00000250488, DDX60L, SPCS3, SPCS3-AS1, ENSG00000289149, PRLR, UGT3A1, DEPDC1B, ENSG00000287434, PIK3R1, FCHO2, RNU6-448P, ERAP2, HMGN1P15, ENSG00000287054, ZCCHC10, ETF1, DIAPH1, ENSG00000228737, FAM50B, SLC35B3, ENSG00000285219,
C6orf62, H2BC16P, H2AC16, ANKS1A, ETV7, ENSG00000224666, TREML2, KHDC1, TRAF3IP2, ENSG00000234147, ENSG00000219487, TAGAP, ENSG00000288845, TCP1, ZNF316, HDAC9, LINC01176, CCM2, POR, FGL2, PIK3CG, ENSG00000250474, RPL15P11, ENSG00000233038, ENSG00000250316,
AC103719.1, MBOAT4, NKX6-3, ENSG00000289921, AP3M2, ENSG00000254119, EIF3H, C8orf76, LINC00964, ENSG00000258417, ENSG00000254313, NFIB, DENND4C, HACD4, AQP3, NUDT2, KIF24, ZBTB5, LNCARSR, ENSG00000289123, ENSG00000255145, ZNF189, MRPL50, PDCD2P1, OR1N2,
DENND1A, FPGS, BRD3OS, AGPAT2, EIF2S3, BCOR, AC234775.4, FAM199X, ELF4, ENSG00000270330, ENO1, ENO1-AS1, MIR34AHG, LNCTAM34A, DDI2, ENSG00000289576, MED18, LINC01562, DHCR24, ENSG00000233203, MIR4711, VCAM1, AL390066.2, WDR3, GDAP2,
PI4KB, AL391069.3, PRDX6, CEP350, RPS24P5, PLA2G4A, LHX9, KIF14, DDX59, DTL, INTS7, ENSG00000272195, ZMYND11, KIF5B, ENSG00000228816, AL139237.1, LINC02659, ARHGAP22, SNCG, MMRN2, GOT1-DT, AL360182.2, NSMCE4A, AC109309.1, DENND2B,
RPS13, MRGPRX9P, CCDC179, FJX1, ACCS, SLC43A3, PFPLP, MS4A7, DPP3, ENSG00000255517, TBC1D10C, TPCN2, ENSG00000256633, AP002761.2, LOC100421622, LINC02757, INTS4, LOC100132078, PHLDB1, C2CD2L, LOC124900316, CD163L1, ZNF705A, KLRK1-AS1, SOX5,
AC012150.1, AC048344.4, AC025031.4, SMARCD1, ACVR1B, SOAT2, MYG1, MARS1, SLC16A7, TSPAN8, AC007513.1, APAF1, DRAM1, PRKAB1-AS1, PRKAB1, ZNF26, GJB2, PAN3, NBEA, SLC25A15, MTRF1, ENSG00000289852, ENSG00000225249, IPO5, GPR183,
TRAJ12, TRAJ10, PRORP, ENSG00000258790, ENSG00000258376, ENSG00000252839, GPR65, MIR3173, RN7SL472P, ENSG00000289917, PLD4, EMC4, ENSG00000288808, SHC4, EID1, CCNB2, TMEM202, IL16, WDR73, ENSG00000258754, TBL3, ENSG00000277602, ENSG00000263212, TRAP1, AC005736.2
